microtubule-based process
Dictyostelium discoideum, Gene Ontology annotations

Any cellular process that depends upon or alters the microtubule cytoskeleton, that part of the cytoskeleton comprising microtubules and their associated proteins.

Identifier: GO:0007017
Parent terms: is a cellular process
Child terms with annotated genes: microtubule cytoskeleton organization (74); microtubule-based movement (27); microtubule organizing center organization (15); spindle elongation (4); spindle midzone assembly (2)
Aspect: biological process
Evidence codes: IEA electronic annotation

Genes annotated directly: involved in, IEA (7):
dynB, lis1, tubC, tubA, DDB_G0281889, dlcB, tubB

Further genes annotated to more specific terms (83):
arpA arpH aurK calA calB cenA cenB clasp DDB_G0268334 DDB_G0275495 DDB_G0276779 DDB_G0276805 DDB_G0278809 DDB_G0278903 DDB_G0279655 DDB_G0280205 DDB_G0280249 DDB_G0282215 DDB_G0282223 DDB_G0282241 DDB_G0282851 DDB_G0283111 DDB_G0284167 DDB_G0284219 DDB_G0285265
DDB_G0285313 DDB_G0287165 DDB_G0289429 DDB_G0289563 DDB_G0289701 DDB_G0290509 DDB_G0291810 DDB_G0292142 DDB_G0292450 DDB_G0293308 DDB_G0293498 dhcA dicA dlcA dlcC dnmA dync1li1 dynF eb1 fttB gapA gskA hd hook icpA
kif1 kif10 kif11 kif12 kif13 kif2 kif3 kif4 kif5 kif6 kif7 kif8 kif9 mlcD mtaA myoC ndrC nek2 nudE plk ppp2r4 pppA racC rapA scrA
spc97 spc98 sun1 tacc1 tbcB tbcC tbcD tbcE
